structural constituent of egg coat
Mus musculus, Gene Ontology annotations

The action of a molecule that contributes to the structural integrity of an egg coat. An egg coat is a specialized extracellular matrix that surrounds the ovum of animals. The egg coat provides structural support and can play an essential role in oogenesis, fertilization and early development.

Identifier: GO:0035804
Parent terms: is a extracellular matrix structural constituent
Aspect: molecular function
Evidence codes: IBA biological aspect of ancestor; IEA electronic annotation; IMP mutant phenotype; ISO sequence orthology; ISS sequence or structural similarity

Genes annotated directly (3):
- Zp1 (zona pellucida glycoprotein 1): enables, ISS; IBA
- Zp2 (zona pellucida glycoprotein 2): enables, ISS; IBA; IEA; ISO
- Zp3 (zona pellucida glycoprotein 3): enables, IMP PMID:14645511; ISS; IBA; IEA
